hsa-miR-425-3p
Homo sapiens, Harmonizome dataset MiRTarBase microRNA Targets

Link: http://mirtarbase.mbc.nctu.edu.tw/php/detail.php?mirtid=MIRT042417
Set type: microRNA
Association: target gene-microRNA associations from low-throughput or high-throughput microRNA targeting studies
Measurement: association by data aggregation

Genes (17):
ARID3A ATMIN C1orf35 CAPNS1 GABPB2 GCN1 H2AC18 H4C3 HSPA1B KDM5C KLHL15 MDH2 MECP2 PKN1 PPARGC1A XPO5 ZNF703
